Organism: Mus musculus
Source: MSigDB 2026.2.Mm, GO molecular function

Members (7):
Hs3st1, Hs3st2, Hs3st3a1, Hs3st3b1, Hs3st4, Hs3st5, Hs3st6

Set: GOMF__HEPARAN_SULFATE_GLUCOSAMINE_3_SULFOTRANSFERASE_ACTIVITY
[heparan sulfate]-glucosamine 3-sulfotransferase activity
Exact source: GO:0008467
